heart formation
Danio rerio, ZFIN single-gene phenotypes, by affected structure or process

The developmental process pertaining to the initial formation of the heart from unspecified parts. This process begins with the specific processes that contribute to the appearance of the heart field and the arrival of cardiac neural crest to the heart region. The process ends when the structural rudiment is recognizable.

Identifier: GO:0060914
Parent terms: is a animal organ formation; part of heart morphogenesis
Child terms with annotated genes: heart field specification (2); cell migration involved in heart formation (21)
Aspect: biological process

Genes whose perturbation gives this phenotype (4):
- hand2 (heart and neural crest derivatives expressed 2): (disrupted) WT + MO2-hand2 ZDB-PUB-120706-11
- mef2cb (myocyte enhancer factor 2cb): (disrupted) WT + MO2-mef2cb ZDB-PUB-120706-11
- smyd1b (SET and MYND domain containing 1b): (disrupted) smyd1b<tm123a/tm123a> ZDB-PUB-250126-2
- yap1 (Yes1 associated transcriptional regulator): (delayed) WT + MO2-yap1 ZDB-PUB-130405-1

Further genes annotated to more specific terms (22):
- rtf1 (RTF1 homolog, Paf1/RNA polymerase II complex component)
- tdgf1 (teratocarcinoma-derived growth factor 1)
- atp1a1a.1 (ATPase Na+/K+ transporting subunit alpha 1a, tandem duplicate 1)
- ccn2a (cellular communication network factor 2a)
- cemip2 (cell migration inducing hyaluronidase 2)
- paf1 (PAF1 homolog, Paf1/RNA polymerase II complex component)
- snai1b (snail family zinc finger 1b)
- pdgfra (platelet-derived growth factor receptor, alpha polypeptide)
- spaw (southpaw)
- lbx2 (ladybird homeobox 2)
- hdac1 (histone deacetylase 1)
- sox32 (SRY-box transcription factor 32)
- pbx4 (pre-B-cell leukemia transcription factor 4)
- glrx2 (glutaredoxin 2)
- ctr9 (CTR9 component of Paf1/RNA polymerase II complex)
- s1pr2 (sphingosine-1-phosphate receptor 2)
- vegfaa (vascular endothelial growth factor Aa)
- cdc73 (cell division cycle 73, Paf1/RNA polymerase II complex component, homolog (S. cerevisiae))
- gata5 (GATA binding protein 5)
- robo4 (roundabout, axon guidance receptor, homolog 4 (Drosophila))
- slit2 (slit homolog 2 (Drosophila))
- robo1 (roundabout, axon guidance receptor, homolog 1 (Drosophila))
